Organism: Mus musculus
Source: miEAA, NPInter precursor

microRNAs (3):
mmu-mir-374b mmu-mir-122 mmu-mir-421

microRNA set: NONMMUG009928
